Organism: Drosophila melanogaster
Source: FlyBase phenotype annotations (phenotypic class, or the anatomical structure affected)

Genes whose perturbation gives this phenotype (1):
- rho (rhomboid): rho<6> PMID:10934021

Phenotype: dorsal mesothoracic disc primordium
Any dorsal thoracic disc primordium (FBbt:00001653) that is part of some mesothoracic segment (FBbt:00000018).
Identifier: FBbt:00001655
Parent terms: is a dorsal thoracic disc primordium; part of embryonic mesothoracic segment
